maintenance of ER location
Schizosaccharomyces pombe, Gene Ontology annotations

Any process in which the endoplasmic reticulum is maintained in a specific location within a cell and prevented from moving elsewhere.

Identifier: GO:0051685
Synonyms: maintenance of endoplasmic reticulum localization
Parent terms: is a endoplasmic reticulum localization; is a maintenance of organelle location
Aspect: biological process
Evidence codes: IEA electronic annotation; IMP mutant phenotype

Genes annotated directly (2):
- scs2 (VAP family protein): involved in, IMP PMID:23041194; IEA
- scs22 (VAMP/synaptobrevin-associated protein family protein): involved in, IMP PMID:23041194; IEA
